# hypothyroidism

Organism: Homo sapiens
Source: Alliance of Genome Resources disease annotations
Evidence codes: IAGP association of genotype and phenotype; IEA electronic annotation; IEP expression pattern

A thyroid gland disease which involves an underproduction of thyroid hormone.

Associated genes (103):
- MT-ND3 (mitochondrially encoded NADH dehydrogenase 3): marker via orthology, IEA based on Mt-nd3 (Rno)
- APOC3 (apolipoprotein C3): implicated via orthology, IEA based on Apoc3 (Rno)
- RELN (reelin): marker via orthology, IEA based on Reln (Rno)
- HSD3B1 (hydroxy-delta-5-steroid dehydrogenase, 3 beta- and steroid delta-isomerase 1): marker via orthology, IEA based on Hsd3b1 (Rno)
- OTOF (otoferlin): marker via orthology, IEA based on Otof (Rno)
- IGF1 (insulin like growth factor 1): marker via orthology, IEA based on Igf1 (Rno)
- UCP2 (uncoupling protein 2): marker via orthology, IEA based on Ucp2 (Rno)
- PITX2 (paired like homeodomain 2): marker via orthology, IEA based on Pitx2 (Rno)
- COL1A2 (collagen type I alpha 2 chain): marker via orthology, IEA based on Col1a2 (Rno)
- HLA-DRB1 (major histocompatibility complex, class II, DR beta 1): implicated, IAGP PMID:17588142
- TRH (thyrotropin releasing hormone): marker via orthology, IEA based on Trh (Rno) | implicated, IAGP
- ENTPD1 (ectonucleoside triphosphate diphosphohydrolase 1): marker via orthology, IEA based on Entpd1 (Rno)
- DUOX1 (dual oxidase 1): implicated via orthology, IEA based on duox (Dre)
- PTPN22 (protein tyrosine phosphatase non-receptor type 22): implicated, IAGP PMID:22493691
- IL4 (interleukin 4): marker via orthology, IEA based on Il4 (Rno)
- L1CAM (L1 cell adhesion molecule): marker via orthology, IEA based on L1cam (Rno)
- COL2A1 (collagen type II alpha 1 chain): implicated via orthology, IEA based on Col2a1 (Rno)
- MAPT (microtubule associated protein tau): marker via orthology, IEA based on Mapt (Rno)
- UCP3 (uncoupling protein 3): marker via orthology, IEA based on Ucp3 (Rno)
- MB (myoglobin): marker via orthology, IEA based on Mb (Rno)
- HLA-DQB1 (major histocompatibility complex, class II, DQ beta 1): implicated, IAGP PMID:17588142
- MSTN (myostatin): marker via orthology, IEA based on Mstn (Rno)
- MT3 (metallothionein 3): marker via orthology, IEA based on Mt3 (Rno)
- MYH6 (myosin heavy chain 6): marker via orthology, IEA based on Myh6 (Rno)
- GPX1 (glutathione peroxidase 1): implicated via orthology, IEA based on Gpx1 (Rno)
- MTHFR (methylenetetrahydrofolate reductase): marker via orthology, IEA based on Mthfr (Rno)
- NRGN (neurogranin): marker via orthology, IEA based on Nrgn (Rno)
- ANXA2 (annexin A2): marker via orthology, IEA based on Anxa2 (Rno)
- ANXA1 (annexin A1): marker via orthology, IEA based on Anxa1 (Rno)
- ELAVL4 (ELAV like RNA binding protein 4): marker via orthology, IEA based on Elavl4 (Rno)
- NCAM1 (neural cell adhesion molecule 1): marker via orthology, IEA based on Ncam1 (Rno)
- LIPC (lipase C, hepatic type): implicated via orthology, IEA based on Lipc (Rno)
- PLOD1 (procollagen-lysine,2-oxoglutarate 5-dioxygenase 1): marker via orthology, IEA based on Plod1 (Rno)
- CDK5R1 (cyclin dependent kinase 5 regulatory subunit 1): marker via orthology, IEA based on Cdk5r1 (Rno)
- NOS2 (nitric oxide synthase 2): marker via orthology, IEA based on Nos2 (Rno)
- MAP1A (microtubule associated protein 1A): marker via orthology, IEA based on Map1a (Rno)
- SERPINA7 (serpin family A member 7): marker via orthology, IEA based on Serpina7 (Rno)
- SOD2 (superoxide dismutase 2): marker via orthology, IEA based on Sod2 (Rno)
- AQP3 (aquaporin 3 (Gill blood group)): marker via orthology, IEA based on Aqp3 (Rno)
- STAR (steroidogenic acute regulatory protein): marker via orthology, IEA based on Star (Rno)
- ARSA (arylsulfatase A): implicated via orthology, IEA based on Arsa (Rno)
- SLC2A1 (solute carrier family 2 member 1): marker via orthology, IEA based on Slc2a1 (Rno)
- CYP19A1 (cytochrome P450 family 19 subfamily A member 1): marker via orthology, IEA based on Cyp19a1 (Rno)
- NEFM (neurofilament medium chain): marker via orthology, IEA based on Nefm (Rno)
- MAP1B (microtubule associated protein 1B): marker via orthology, IEA based on Map1b (Rno)
- F7 (coagulation factor VII): marker via orthology, IEA based on F7 (Rno)
- GRK3 (G protein-coupled receptor kinase 3): marker via orthology, IEA based on Grk3 (Rno)
- TOMM70 (translocase of outer mitochondrial membrane 70): marker via orthology, IEA based on Tomm70 (Rno)
- GIP (gastric inhibitory polypeptide): marker via orthology, IEA based on Gip (Rno)
- GSN (gelsolin): marker via orthology, IEA based on Gsn (Rno)
- APP (amyloid beta precursor protein): marker via orthology, IEA based on App (Rno)
- KMT2D (lysine methyltransferase 2D): implicated, IAGP
- THBD (thrombomodulin): marker, IEP PMID:22985614
- ALAD (aminolevulinate dehydratase): marker via orthology, IEA based on Alad (Rno)
- NR1D1 (nuclear receptor subfamily 1 group D member 1): marker via orthology, IEA based on Nr1d1 (Rno)
- NEFL (neurofilament light chain): marker via orthology, IEA based on Nefl (Rno)
- ADRB2 (adrenoceptor beta 2): marker via orthology, IEA based on Adrb2 (Rno)
- POMC (proopiomelanocortin): marker via orthology, IEA based on Pomc (Rno)
- NCOR1 (nuclear receptor corepressor 1): marker via orthology, IEA based on Ncor1 (Rno)
- ATP5PO (ATP synthase peripheral stalk subunit OSCP): marker via orthology, IEA based on Atp5po (Rno)
- TSHB (thyroid stimulating hormone subunit beta): implicated, IAGP PMID:1971148
- NOS3 (nitric oxide synthase 3): marker via orthology, IEA based on Nos3 (Rno)
- CS (citrate synthase): implicated via orthology, IEA based on Cs (Rno)
- NPY (neuropeptide Y): marker via orthology, IEA based on Npy (Rno)
- NGF (nerve growth factor): marker via orthology, IEA based on Ngf (Rno)
- MBP (myelin basic protein): marker via orthology, IEA based on Mbp (Rno)
- THRA (thyroid hormone receptor alpha): implicated via orthology, IEA based on thraa (Dre)
- APOA5 (apolipoprotein A5): marker via orthology, IEA based on Apoa5 (Rno)
- PLOD2 (procollagen-lysine,2-oxoglutarate 5-dioxygenase 2): marker via orthology, IEA based on Plod2 (Rno)
- APOE (apolipoprotein E): marker via orthology, IEA based on Apoe (Rno)
- DPYSL2 (dihydropyrimidinase like 2): marker via orthology, IEA based on Dpysl2 (Rno)
- ATP2A2 (ATPase sarcoplasmic/endoplasmic reticulum Ca2+ transporting 2): marker via orthology, IEA based on Atp2a2 (Rno)
- BAD (BCL2 associated agonist of cell death): marker via orthology, IEA based on Bad (Rno)
- PCNA (proliferating cell nuclear antigen): marker via orthology, IEA based on Pcna (Rno)
- PNPLA3 (patatin like domain 3, 1-acylglycerol-3-phosphate O-acyltransferase): marker via orthology, IEA based on Pnpla3 (Rno)
- SRD5A1 (steroid 5 alpha-reductase 1): marker via orthology, IEA based on Srd5a1 (Rno)
- IGFBP2 (insulin like growth factor binding protein 2): marker via orthology, IEA based on Igfbp2 (Rno)
- TG (thyroglobulin): implicated via orthology, IEA based on Tg (Rno)
- NEFH (neurofilament heavy chain): marker via orthology, IEA based on Nefh (Rno)
- MOBP (myelin associated oligodendrocyte basic protein): marker via orthology, IEA based on Mobp (Rno)
- DUOX2 (dual oxidase 2): implicated via orthology, IEA based on duox (Dre)
- NCOA1 (nuclear receptor coactivator 1): marker via orthology, IEA based on Ncoa1 (Rno)
- WNT3A (Wnt family member 3A): marker via orthology, IEA based on Wnt3a (Rno)
- IL10 (interleukin 10): marker via orthology, IEA based on Il10 (Rno)
- PAM (peptidylglycine alpha-amidating monooxygenase): marker via orthology, IEA based on Pam (Rno)
- DIO2 (iodothyronine deiodinase 2): implicated via orthology, IEA based on dio2 (Dre)
- SHH (sonic hedgehog signaling molecule): marker via orthology, IEA based on Shh (Rno)
- ANXA2P2 (annexin A2 pseudogene 2): marker via orthology, IEA based on Anxa2 (Rno)
- PLOD3 (procollagen-lysine,2-oxoglutarate 5-dioxygenase 3): marker via orthology, IEA based on Plod3 (Rno)
- CAV1 (caveolin 1): marker via orthology, IEA based on Cav1 (Rno)
- ANXA5 (annexin A5): marker via orthology, IEA based on Anxa5 (Rno)
- MYH7 (myosin heavy chain 7): marker via orthology, IEA based on Myh7 (Rno)
- FOXP3 (forkhead box P3): marker via orthology, IEA based on Foxp3 (Rno)
- CAT (catalase): marker via orthology, IEA based on Cat (Rno)
- PCSK1 (proprotein convertase subtilisin/kexin type 1): marker via orthology, IEA based on Pcsk1 (Rno)
- IFNG (interferon gamma): marker via orthology, IEA based on Ifng (Rno)
- DCX (doublecortin): marker via orthology, IEA based on Dcx (Rno)
- SLC26A5 (solute carrier family 26 member 5): marker via orthology, IEA based on Slc26a5 (Rno)
- PHKA1 (phosphorylase kinase regulatory subunit alpha 1): implicated via orthology, IEA based on Phka1 (Rno)
- SOD1 (superoxide dismutase 1): implicated via orthology, IEA based on Sod1 (Rno)
- SLC9A1 (solute carrier family 9 member A1): marker via orthology, IEA based on Slc9a1 (Rno)
- SLC34A1 (solute carrier family 34 member 1): marker via orthology, IEA based on Slc34a1 (Rno)
- BDNF (brain derived neurotrophic factor): marker via orthology, IEA based on Bdnf (Rno)

Further genes annotated to more specific terms (36):
PPARGC1A NKX2-5 TBL1X CSHL1 ARPC5 GHR IRS4 EZH2 SLC26A7 TSHR THRB DUOXA2 GH1 KAT6B BGLAP IGSF1 CSH2 TRHR GH2 FOXI1 G6PD NGFR PAX8 IYD RUNX2
EGR1 GLIS3 SLC26A4 SLC5A5 FOXE1 INHBB FOS CSH1 UBR1 TPO ATP5PD

Identifier: DOID:1459
Synonyms: hypothyroidisms; thyroid deficiency; thyroid insufficiency; Thyroid-Stimulating Hormone Deficiencies; Thyroid Stimulating Hormone Deficiency; TSH Deficiencies
Parent terms: is a syndrome; is a thyroid gland disease
Child terms with annotated genes: congenital hypothyroidism (42); Bamforth-Lazarus syndrome (1); IGSF1 deficiency syndrome (1); thyroid hormone resistance syndrome (3); Johanson-Blizzard syndrome (1)
